ARPC4
Homo sapiens, Harmonizome dataset Pathway Commons Protein-Protein Interactions

actin related protein 2/3 complex, subunit 4, 20kDa. This gene encodes one of seven subunits of the human Arp2/3 protein complex. This complex controls actin polymerization in cells and has been conserved throughout eukaryotic evolution. This gene encodes the p20 subunit, which is necessary for actin nucleation and high-affinity binding to F-actin. Alternative splicing results in multiple transcript variants. Naturally occurring read-through transcription exists between this gene and the downstream tubulin tyrosine ligase-like family, member 3 (TTLL3), which results in the production of a fusion protein. [provided by RefSeq, Nov 2010] (NCBI Entrez Gene Database, 10093)

Link: http://www.ncbi.nlm.nih.gov/gene/10093
Set type: interacting protein
Association: protein-protein associations from low-throughput or high-throughput protein-protein interaction data
Measurement: association by data aggregation

Genes (879):
BZW1, DLST, MRPS28, RBBP4, PCMT1, SNAP23, PIK3CG, IDH1, PFN2, GLUD1, RPL15, CELF2, GRPEL1, ACTBL2, HDHD5, ATP5F1C, CLTCL1, WASF1, VDAC1, H2BC12L, PIK3CB, USP39, NDUFA9, SNRPD3, MACROD1,
TTC9C, CCT2, HYOU1, PTGES3, SEC23B, COPA, PIK3R2, NPEPPS, NARS1, TARS1, TUBA4A, PRKDC, TRIM25, PSMD6, GSTM3, ABCF1, SRP9, RNF2, EEF2, GMFB, ATP6V1B2, ARF6, RAP2B, FLOT2, IGF2R,
BRK1, SLC2A1, TOM1L1, EIF4H, RPL18, ITGA4, TRAP1, U2AF1, MYC, NME2, HSPA9, ACAA1, TKT, CLIC5, RPLP2, LYPLA2, APRT, SEPTIN9, UBE2N, NHP2, SNRPA, ABI1, EEF1A1, DDX6, TUBB3,
PGAM5, AHNAK, RBM12, PDGFB, KRT7, KRT18, OXSR1, PDHB, SYNCRIP, PIP4K2A, DAB2, CNN2, ARPC5L, DYNLL1, KANK2, GP1BB, PA2G4, RPL32, CRKL, NCK2, EPB41, KRT77, BCLAF1, ATIC, ILF2,
HSPG2, PSMD13, EEF1B2, QKI, MACF1, GCN1, FSCN1, PPP1R9B, ITGB1, UBE2M, VAV3, VASP, H2AC1, PIK3CA, PDCD10, PSMB2, TYMS, FARSB, ILF3, NACA, PRMT5, ACOT13, PSMD12, PRDX1, ESYT1,
CLTB, EFTUD2, MARK2, RPL10, ANKHD1, H2AZ2, GLRX3, KRT1, ACTR3B, YWHAZ, RAN, TUBB, NUP155, TBC1D15, ATP5F1A, LMO7, FUBP1, EIF5, CAMK2D, ALDH1B1, DYNC1H1, SRSF3, U2AF2, ARCN1, PSMA3,
TUFM, RAB10, DNAJB1, ETFA, RALY, RPS7, INPPL1, DAGLB, EIF3B, BMP2K, RAC2, ENO1, SHMT2, XPO1, PSMA6, SMARCA5, TGM2, ERLIN2, INPP5J, PSMA5, VCL, SEC23A, HNRNPH2, LARP1, PFKP,
GTPBP4, NAPG, ERLIN1, NDUFA2, PIK3CD, PIP5K1B, PIK3C2A, NDUFV2, NUP188, STIP1, SERPINH1, YBX1, CPSF6, BAG2, FLNC, RNF130, RPS23, DNAJA2, AK2, AKR1C1, ACTR2, PDIA3, RACK1, PRKACB, SF3B1,
CTSD, CFL1, DDX1, EMG1, RPL12, TIMM44, ALDOC, AP2B1, IMPDH2, TIA1, KRT2, COPE, PKLR, CSNK1A1, CPSF7, PLEC, SRI, NAT10, ACTB, PIP4K2B, RPS5, TOP2A, PIK3C2B, TOP1, HP1BP3,
METTL1, ACTN1, P4HB, ASNS, HADHB, SPECC1, SLC3A2, RPS3A, RPS8, SND1, RPS18, PRKCB, RPL14, RAP2C, TUBA3C, SMAP2, VAV2, PCM1, SNRPD2, HMGB1, HSPH1, PCK2, HMGA1, CS, SYNPO,
RPS2, WAS, ARPC2, SNRPE, GOT1, KRT19, PRPF4, TUBB2A, IDH2, NAA15, HSPE1, CYCS, MYL12B, RUVBL1, HNRNPK, MRPS6, BAG1, FLII, PGK1, INPP5K, SRP14, KRT5, MPP1, PSMD3, RPLP0,
ANP32B, POLR1C, SRSF9, UGDH, SET, TPM1, TUBB4B, KRT10, LCP1, THRAP3, MSN, MYH10, STON2, GART, PIK3R3, ALDH18A1, RPL5, PNP, NUMA1, ABLIM1, CCT5, SPECC1L, SSB, DNMT1, PSMB6,
DAPK3, SPTBN1, NUP210, IQGAP1, FIS1, NUCLEOLIN, HSP90AB1, KIDINS220, ITGA5, PSMB3, IMMT, CORO1C, DIMT1, PPIA, ANP32A, PDIA4, VPS35, PLS3, ACTG1, FASN, SEC24C, GARS1, RHOU, DHX29, RPL29,
TMOD3, RCC1, PELP1, PABPC1, LGALS1, SEC31A, RPL35A, PHGDH, LPP, KRT17, CYFIP2, FN1, DDX39B, GPI, HIP1, CBR1, PAFAH1B3, RUVBL2, ACACA, CCAR1, PPP6R3, PSMD9, YBX3, SYNE1, ARL2,
HMGB2, NONO, XPO5, SIPA1, NCBP1, ARPC1B, MTREX, CUL3, PKM, BOLA2, GALE, MOGS, BYSL, PES1, S100A8, SH3GL1, TMX1, PRDX3, SUPT5H, RPL7, ESD, PPP2R2D, RPS11, SUMO1, PFKL,
SHC1, HSPA5, NME1, G6PD, VAPA, SEC61B, TPI1, UBR4, IPO7, YWHAG, MAPRE1, SFPQ, GOLGA7, AIMP2, FLNA, RPS13, VPS28, MYO1A, RPL35, RBBP7, RPS25, LRRK2, NSDHL, CALU, MCM4,
TUBA1A, IDI1, SUB1, ESYT2, DHX30, PPP2CA, RPL10A, TMED10, MCM3, H3C2, HSPA8, SLC25A1, FUS, IPO5, POLR2C, HBZ, RAC1, EPS15L1, PIK3R1, PSMA4, KRT9, H2AC19, UBC, LUC7L2, BAG6,
C1QBP, TUBA1C, SSRP1, RANBP1, ALDOA, MYO1C, RPL31, DST, PRPF8, SMARCA4, SIN3A, AP2S1, STX4, TAGLN2, RPL18A, CTSH, RSU1, KPNA2, FLNB, EPN1, DHX16, DDX5, HSPA1B, ARHGAP1, HADHA,
OLA1, RPL6, CBX3, HDAC1, RAI14, RTCB, LONP1, S100A7, HNRNPDL, MTHFD1, EPPK1, HUWE1, UBE2L3, SART3, PSMD2, YWHAB, NEXN, VCAM1, ABLIM3, CTTN, MRPS34, CCM2L, PDAP1, LRBA, RAB7A,
TTLL12, APOE, SH3GLB1, PPP3CA, ABAT, ACTC1, PRKAR2A, PIP5K1A, RPL30, LYPLA1, SAFB2, PRDX2, SNRNP70, MIF, HSPA1L, HNRNPA1, HNRNPF, EIF3K, RPS28, MRTO4, PSMA2, IPO4, MYBBP1A, BROX, CBLB,
NIF3L1, CDC42, LDHB, PSMB5, XRCC5, PSMC6, MYL6, EIF5B, MCM5, SF3A3, CKAP5, PSMC5, SCIN, GRWD1, TLN1, TUBB1, STAT5B, SMCHD1, GSN, RAP1B, RPA2, MPRIP, CAPZB, STOM, FERMT3,
AP2A2, SLIRP, PSMG1, ITSN2, SEPTIN7, CLIC1, VPS26A, PDLIM5, GALK1, PSMG2, CD59, LRRC59, CNDP2, SRSF1, PFN3, DTD1, GNAI3, RAB11B, ACAD9, CNBP, TMPO, ALYREF, HSPD1, QARS, HSP90AA1,
EIF4G3, AARS1, TAF1, RPL23, NDUFS3, RPS20, PCBP1, RPL19, ATP2A2, RAB1A, SPTAN1, PRMT1, SCAP, EZR, MRPL43, ATP5PO, APEX1, HNRNPA2B1, RPS19, MYO1B, MATR3, ATP5F1B, H1-5, DHX9, UBB,
YES1, PDCD6, PIK3R5, RPL21, MYH14, SNRPA1, ACSM3, PRDX6, HSP90B1, NUDC, PAFAH1B2, LSM12, CDK2, RPL3, CHD4, NOP56, PGM2, ST13, GDI2, ANXA6, KPNB1, RAE1, PUF60, HEBP2, HEATR1,
PICALM, SNRPB, KARS1, RPL28, RPL36, ACTA1, CLNS1A, DIAPH1, GNB1L, AFDN, ITGAV, TFRC, PDHA1, COPG1, VPS45, RPN1, PSMA7, ILK, PYGB, LASP1, GSTP1, CAPZA1, NHERF1, EPS15, DCPH1,
XRCC6, PI4KA, ABCE1, TPR, DDX42, CAD, FKBP4, CPNE1, NAA38, ANXA1, CCT7, TNPO2, TAOK2, ARPC5, LDHA, PHF5A, WDR36, AP3D1, PMVK, EIF3C, RPL23A, MAP4, ACO2, RPL24, FKBP1A,
CSNK2A1, PPP2R1A, CNOT1, APOBEC3C, ACTA2, AP2A1, WASL, KRT31, COASY, PSMB1, H2BC11, NDUFA5, FAU, SAR1A, HNRNPH1, LIMA1, RCC2, CAND1, YARS1, ARHGEF1, TPM2, PUS1, TPM3, TRIM28, EIF2S3,
NPM1, FERMT2, PPID, CSE1L, PPP1R12A, GAPDH, SLC25A4, ATAD3A, SEC22B, DDX3X, PAICS, GSTK1, PTBP1, CFL2, GAR1, VBP1, PPP1CC, RPS14, EIF4A3, SCRIB, TFAM, SRM, ACTG2, ARPC1A, UTP18,
ARF1, CORO1B, RAB35, RPS10, NAPA, HTRA1, NCK1, NOP58, RPS15A, CACYBP, GMPS, RPL27A, MAX, EDC4, SMU1, PFN1, DBN1, YWHAH, EEF1G, VAMP8, NECAP2, INPP4B, FEN1, YWHAQ, ACLY,
TPRKB, NUP205, AP2M1, PPT1, SSBP1, NELFCD, PHB1, RNH1, COMT, MYO6, PRPS2, RPL8, TUBB6, LMNA, FDFT1, ABI2, SF1, RPS16, ZNFX1, EIF1B, DHX15, PLCB3, PTPN11, PIK3C2G, RPA3,
IGF2BP3, EGFR, MAPK1, YTHDF2, KRT8, EMD, ARF5, CAP1, LMNB1, MDH2, ITPR3, LRRFIP2, EIF3F, TUBA1B, EEF1A2, HNRNPU, OTUB1, DDX18, PPIH, ELAVL1, UACA, TXN, SARS1, GRB2, BZW2,
RTRAF, STAU1, RPL26, ZW10, LUZP1, VCP, DLD, GSTO1, MYH9, MRPS23, UBE2Q2, H4C6, SAR1B, DSP, GAB1, RPRD1B, MRPL13, COPB1, MCM6, SEPTIN2, PDGFRB, MDN1, H1-10, ZYX, FKBP10,
PSMC1, MYL4, NCKAP1, RPS24, DDX47, RPL4, SF3B3, PAWR, WDR1, RPA1, CDC73, PCNA, ARPC3, SRSF10, GANAB, PFDN2, MCM2, S100A6, ACAT1, ACTR3, CCT4, ANXA2, BLVRB, JUP, MED14,
SVIL, ECPAS, AGFG1, GTF3C4, RPL27, PSMD11, YWHAE, RPS15, INPP5D, EEF1E1, GSTM1, RPS3, RACGAP1, MYO18A, RAB5C, RPL13A, FLOT1, DUT, PRPF19, CLTC, TK1, PIK3R6, MYL12A, USP15, PRXL2A,
PDCD5, CAPRIN1, RPS26, UBE2NL, KYNU, MYO3B, CLIC2, STXBP3, EIF4A1, SNU13, WASF2, PPP1CB, HSPB1, UBL5, PDLIM7, OPA1, PDIA6, CSNK2B, HK2, SOS1, H2BC9, PIP5K1C, PPP1CA, CDK5, NDUFS1,
ACTN4, SLC25A3, RPS9, DNM1L
